Organism: Homo sapiens
Source: Enrichr library Rummagene kinases
Set type: gene sets mined from supplementary tables of open-access papers
Resource: https://rummagene.com/

Genes (11):
ATM, CSF1R, ERBB4, FGFR3, GNAQ, JAK2, KRAS, NOTCH1, PIK3CA, RET, SRC

Set: PMC5078968-13073 2016 364 MOESM1 ESM.docx-1-ABL1 ABL1
Study: PMC5078968
